# MP_ABNORMAL_FREQUENCY_OF_PARADOXICAL_SLEEP

Organism: Mus musculus
Source: MSigDB 2026.2.Mm, Mammalian Phenotype Ontology

abnormal incidence or duration of the sleep stage in which dreams occur and the body undergoes marked changes including rapid eye movement, loss of reflexes, and increased pulse rate and brain activity

Members (19):
Adcy3, Atp1a3, Cacna1b, Chrm3, Fos, Fosb, Ghrhr, Hcrt, Il6, Lep, Mbnl2, Mchr1, Nos2, Npas2, P2rx7, St3gal4, Tfap2b, Tshr, Upf3b

Exact source: MP:0003194
